Legionella pneumophila subsp. pneumophila str. Philadelphia 1: curated Gene Ontology annotations
Source: UniProt-GOA
Evidence codes: EXP inferred from experiment; IC inferred by curator; IDA direct assay; IMP mutant phenotype; IPI physical interaction; ISS sequence or structural similarity

(S)-2-(5-amino-1-(5-phospho-D-ribosyl)imidazole-4-carboxamido) succinate lyase (fumarate-forming) activity (molecular function, GO:0070626)
- purB (Adenylosuccinate lyase): enables, ISS

2-methylisocitrate dehydratase activity (molecular function, GO:0047456)
- acn (Aconitate hydratase A): enables, ISS

4 iron, 4 sulfur cluster binding (molecular function, GO:0051539)
- acn: enables, ISS

4-amino-5-hydroxymethyl-2-methylpyrimidine phosphate synthase activity from histidine and PLP (molecular function, GO:0106344)
- thi5 (4-amino-5-hydroxymethyl-2-methylpyrimidine phosphate synthase): enables, IMP PMID:33034117

ADP-D-ribose binding (molecular function, GO:0072570)
- lpg2526 (Macrodomain effector MavL domain-containing protein): enables, IPI with ADP-D-ribose(2-) PMID:34944446

AMPylase activity (molecular function, GO:0070733)
- drrA (Multifunctional virulence effector protein DrrA): enables, IDA PMID:21822290

K63-linked deubiquitinase activity (molecular function, GO:0061578)
- sdeA (Ubiquitinating/deubiquitinating enzyme SdeA): enables, IDA PMID:26598703

N6-(1,2-dicarboxyethyl)AMP AMP-lyase (fumarate-forming) activity (molecular function, GO:0004018)
- purB: enables, ISS

NAD+-protein-arginine ADP-ribosyltransferase activity (molecular function, GO:0106274)
- sdeA: enables, IDA PMID:27049943; enables, EXP PMID:31330532; enables, EXP PMID:31330531
- sidE (Ubiquitinating enzyme SidE): enables, EXP PMID:27049943
- Lart1 (NAD(+)--arginine ADP-ribosyltransferase Lart1): enables, EXP PMID:33476647

P-type monovalent copper transporter activity (molecular function, GO:0140581)
- copA (Copper-exporting P-type ATPase): enables, IDA PMID:24317491; enables, IDA PMID:34826402

aconitate hydratase activity (molecular function, GO:0003994)
- acn: enables, ISS

alkenylglycerophosphocholine hydrolase activity (molecular function, GO:0047408)
- lpg1991 (Lysoplasmalogenase): enables, EXP PMID:25445671

cysteine-type peptidase activity (molecular function, GO:0008234)
- ravZ (Cysteine protease RavZ): enables, IDA (has input UniProtKB:Q9BXW4; has input UniProtKB:Q9GZQ8; has input UniProtKB:Q9H0R8; has input UniProtKB:Q9H492; part of symbiont-mediated perturbation of host autophagy) PMID:23112293; enables, IDA PMID:26343456; enables, IDA (has input UniProtKB:Q9GZQ8; part of symbiont-mediated perturbation of host autophagy) PMID:28395732

deNEDDylase activity (molecular function, GO:0019784)
- sdeA: enables, IDA PMID:26598703

geranylgeranyl diphosphate synthase activity (molecular function, GO:0004311)
- ispA (Geranyltranstransferase): enables, IDA PMID:23493556

guanyl-nucleotide exchange factor activity (molecular function, GO:0005085)
- drrA: enables, ISS

host cell surface binding (molecular function, GO:0046812)
- groEL (Chaperonin GroEL): enables, IDA (occurs in epithelial cell of cervix) PMID:9746556

hydrolase activity, hydrolyzing O-glycosyl compounds (molecular function, GO:0004553)
- lpg0753 (UDP-N,N'-diacetylbacillosamine 2-epimerase (hydrolyzing)): enables, IDA PMID:18275154

identical protein binding (molecular function, GO:0042802)
- vipA (VipA): enables, IPI with UniProtKB:Q5ZYI2 PMID:39526800
- lpg0095 (Cytosolic IMP-GMP specific 5'-nucleotidase): enables, IPI with UniProtKB:Q5ZZB6 PMID:24456211

mRNA 3'-UTR binding (molecular function, GO:0003730)
- acn: enables, IDA PMID:8366052

mRNA binding (molecular function, GO:0003729)
- acn: enables, IDA PMID:8366052

magnesium ion binding (molecular function, GO:0000287)
- copA: enables, IDA PMID:24317491

nucleotidyltransferase activity (molecular function, GO:0016779)
- neuA (CMP-N,N'-diacetyllegionaminic acid synthase): enables, IDA PMID:18275154

phosphatidylcholine synthase activity (molecular function, GO:0050520)
- pcsA (Phosphatidylcholine synthase): enables, IDA PMID:14663079; enables, EXP PMID:17979985

phosphatidylinositol phosphate phosphatase activity (molecular function, GO:0052866)
- sidF (SidF, inhibitor of growth family, member 3): enables, IMP PMID:23843460

phosphatidylinositol-3-phosphate binding (molecular function, GO:0032266)
- ravZ: enables, IDA PMID:26343456

phosphatidylinositol-4-phosphate binding (molecular function, GO:0070273)
- drrA: enables, IDA PMID:20616805

phosphocholine hydrolase activity (molecular function, GO:0044606)
- lem3 (Phosphocholine hydrolase Lem3): enables, IDA PMID:22158903

phosphocholine transferase activity (molecular function, GO:0044605)
- ankX (Phosphocholine transferase AnkX): enables, IDA PMID:21822290; enables, IDA PMID:22158903

protein adenylylhydrolase activity (molecular function, GO:0044603)
- sidD (Adenosine monophosphate-protein hydrolase SidD): enables, IDA PMID:21734656; enables, IDA PMID:21680813

protein binding (molecular function, GO:0005515)
- ravZ: enables, IPI with UniProtKB:Q9GZQ8 PMID:27791457
- vipD (PNPLA domain-containing protein): enables, IPI with UniProtKB:P51148 (occurs in endosome) PMID:25114243
- lubX (E3 ubiquitin-protein ligase LubX): enables, IPI with UniProtKB:P22518 PMID:18284575
- lpg1972 (Type IV secretion protein Dot): enables, IPI with UniProtKB:P11802 PMID:39526800
- drrA: enables, IPI with UniProtKB:P62820 PMID:19942850
- lpg0968 (Uncharacterized protein): enables, IPI with UniProtKB:D4A133 PMID:32165585
- sidF: enables, IPI with UniProtKB:Q12983 PMID:17360363; enables, IPI with UniProtKB:Q9BXK5 PMID:17360363
- setA (Subversion of eukaryotic traffic protein A): enables, IPI with UniProtKB:P51149 PMID:30323948; enables, IPI with UniProtKB:P62820 PMID:30323948
- ankX: enables, IPI with UniProtKB:Q494U1 (occurs in nucleus; occurs in plasma membrane) PMID:29433439; enables, IPI with UniProtKB:Q86WP2 PMID:29433439; enables, IPI with UniProtKB:Q8N3F8 PMID:29433439
- lpg2526: enables, IPI with UniProtKB:Q7Z7E8 PMID:34944446
- lpg1924 (Protein kinase domain containing protein): enables, IPI with UniProtKB:Q9H8S9 PMID:30212651
- icmW (Type 4 adapter protein IcmW): enables, IPI with UniProtKB:Q5ZYD0 PMID:39526800
- icmQ (IcmQ): enables, IPI with UniProtKB:Q5ZYC9 PMID:39526800
- legAS4 (SET domain-containing protein): enables, IPI with UniProtKB:P45973 PMID:23797873; enables, IPI with UniProtKB:Q13185 PMID:23797873
- lpg0940 (LidA long coiled-coil domain-containing protein): enables, IPI with UniProtKB:P20340-1 PMID:22011575; enables, IPI with UniProtKB:P61006 PMID:22011575; enables, IPI with UniProtKB:Q9H0U4 PMID:22011575
- legL1 (Gala protein type 1, 3 or 4): enables, IPI with UniProtKB:Q5ZWY9 PMID:39526800
- icmR (IcmR middle region domain-containing protein): enables, IPI with UniProtKB:Q5ZYC8 PMID:39526800
- icmS (Type 4 adapter protein IcmS): enables, IPI with UniProtKB:Q5ZS31 PMID:39526800
- lpg0944 (Uncharacterized protein): enables, IPI with UniProtKB:Q5ZWY8 PMID:39526800
- legK2 (Protein kinase domain-containing protein): enables, IPI with UniProtKB:O15143 (occurs in cytoplasm; occurs in cell periphery) PMID:25944859

protein guanylyltransferase activity (molecular function, GO:0044600)
- drrA: enables, ISS

protein homodimerization activity (molecular function, GO:0042803)
- hemF (Oxygen-dependent coproporphyrinogen-III oxidase): enables, ISS

protein-glutamic acid ligase activity, elongating (molecular function, GO:0106438)
- sidJ (Calmodulin-dependent glutamylase SidJ): enables, EXP PMID:31330532; enables, EXP PMID:31123136; enables, EXP PMID:31330531

protein-glutamic acid ligase activity, initiating (molecular function, GO:0106437)
- sidJ: enables, EXP PMID:31330532; enables, EXP PMID:31123136; enables, EXP PMID:31330531

serine-type peptidase activity (molecular function, GO:0008236)
- lpg1137 (Serine protease Lpg1137): enables, IDA (has input UniProtKB:P56962; part of symbiont-mediated perturbation of host autophagy; negatively regulates macroautophagy; occurs in host cell mitochondrial membrane) PMID:28504273

small GTPase binding (molecular function, GO:0031267)
- drrA: enables, ISS
- sidD: enables, IDA PMID:21734656; enables, IDA PMID:21680813

transferase activity, transferring alkyl or aryl (other than methyl) groups (molecular function, GO:0016765)
- neuB (N,N'-diacetyllegionaminic acid synthase): enables, IDA PMID:18275154

ubiquitin-protein transferase activity (molecular function, GO:0004842)
- lubX: enables, IDA PMID:18284575

vitamin B6 binding (molecular function, GO:0070279)
- thi5: enables, IDA PMID:33034117

adhesion of symbiont to host cell (biological process, GO:0044650)
- groEL: involved in, IDA (occurs in epithelial cell of cervix) PMID:9746556

carbohydrate biosynthetic process (biological process, GO:0016051)
- neuB: involved in, IDA PMID:18275154
- lpg0753: involved in, IDA PMID:18275154

copper ion export (biological process, GO:0060003)
- copA: involved in, IDA PMID:24317491; involved in, IDA PMID:34826402

geranylgeranyl diphosphate biosynthetic process (biological process, GO:0033386)
- ispA: involved in, IDA PMID:23493556

intracellular copper ion homeostasis (biological process, GO:0006878)
- copA: involved in, IDA PMID:24317491; involved in, IDA PMID:34826402

lipopolysaccharide biosynthetic process (biological process, GO:0009103)
- neuA: involved in, IDA PMID:18275154

phospholipid biosynthetic process (biological process, GO:0008654)
- pcsA: involved in, IDA PMID:14663079

propionate catabolic process (biological process, GO:0019543)
- acn: involved in, ISS

protein adenylylation (biological process, GO:0018117)
- drrA: involved in, ISS
- sidJ: involved in, IMP PMID:34702826
- sidD: involved in, IDA PMID:21734656

protein deadenylylation (biological process, GO:0044602)
- sidD: involved in, IDA PMID:21734656; involved in, IDA PMID:21680813

protein delipidation (biological process, GO:0051697)
- ravZ: involved in, IDA PMID:29458288; involved in, IDA PMID:23112293; involved in, IDA PMID:28395732

protein deneddylation (biological process, GO:0000338)
- sdeA: involved in, IDA PMID:26598703

protein deubiquitination (biological process, GO:0016579)
- sdeA: involved in, IDA PMID:26598703

protein guanylylation (biological process, GO:0018260)
- drrA: involved in, ISS

protein targeting to membrane (biological process, GO:0006612)
- drrA: involved in, IMP (has input UniProtKB:P62820) PMID:23382462

protein ubiquitination (biological process, GO:0016567)
- sdeA: involved in, IDA PMID:27049943
- lubX: involved in, IDA PMID:18284575

regulation of GTPase activity (biological process, GO:0043087)
- drrA: involved in, ISS
- ankX: involved in, IDA PMID:21822290; involved in, IDA PMID:22158903
- sidD: involved in, IDA PMID:21734656; involved in, IDA PMID:21680813
- lem3: involved in, IDA PMID:22158903

regulation of entry of bacterium into host cell (biological process, GO:2000535)
- groEL: involved in, IDA (occurs in epithelial cell of cervix) PMID:9746556

symbiont-mediated evasion of recognition by host complement (biological process, GO:0141178)
- lpg0777 (Acyltransferase 3 domain-containing protein): involved in, EXP PMID:34887398

symbiont-mediated perturbation of host Rab small GTPase signal transduction (biological process, GO:0141127)
- lpg0940: involved in, EXP PMID:22228731; involved in, EXP PMID:23569112; involved in, EXP PMID:24293259

symbiont-mediated perturbation of host actin cytoskeleton via actin filament reorganization (biological process, GO:0141032)
- lpg0944: involved in, EXP PMID:28129393

symbiont-mediated perturbation of host autophagy (biological process, GO:0075071)
- lpg2176 (Probable sphingosine-1-phosphate lyase): involved in, EXP PMID:26831115; involved in, EXP PMID:27191778

symbiont-mediated perturbation of host small GTPase-mediated signal transduction (biological process, GO:0044082)
- legA5 (Cardiac ankyrin repeat protein): involved in, EXP PMID:21822290; involved in, EXP PMID:28944216

symbiont-mediated perturbation of host vesicle-mediated transport (biological process, GO:1990215)
- vipD: involved in, EXP PMID:23271971; involved in, EXP PMID:24616501

symbiont-mediated suppression of host autophagy (biological process, GO:0140321)
- ravZ: involved in, IDA PMID:23112293; involved in, IDA PMID:26343456; involved in, IDA PMID:28395732

symbiont-mediated suppression of host phagosome acidification (biological process, GO:0141159)
- lpg0968: involved in, EXP PMID:20333253

symbiont-mediated suppression of host translation elongation (biological process, GO:0141155)
- lpg2504 (Uncharacterized protein): involved in, EXP PMID:19386084

thiamine biosynthetic process (biological process, GO:0009228)
- thi5: involved in, IMP PMID:33034117

tricarboxylic acid cycle (biological process, GO:0006099)
- acn: involved in, ISS

cell surface (cellular component, GO:0009986)
- groEL: located in, IDA PMID:9746556

cytoplasm (cellular component, GO:0005737)
- icmW: located in, EXP PMID:17040490; located in, EXP PMID:15661013; located in, EXP PMID:10361301
- dotN (Type 4 apparatus protein DotN): located in, EXP PMID:17040490
- lvgA (Type 4 adapter protein LvgA): located in, EXP PMID:16803597
- icmS: located in, EXP PMID:11115108; located in, EXP PMID:15661013; located in, EXP PMID:17040490

extracellular region (cellular component, GO:0005576)
- ravZ: located in, EXP PMID:20880356
- sdeA: located in, EXP PMID:15773981
- lubX: located in, IDA PMID:18284575
- lpg2526: located in, IDA PMID:34944446
- mavE (Effector protein MavE): located in, EXP PMID:33563829
- Lart1: located in, EXP PMID:21408005

host cell (cellular component, GO:0043657)
- sdeA: located in, IDA PMID:15773981
- lubX: located in, IDA PMID:18284575

host cell cytoplasm (cellular component, GO:0030430)
- ankX: located in, IDA PMID:22158903
- lpg2526: located in, IDA in interaction with taxon 9606 PMID:34944446
- lem3: located in, IDA PMID:22158903

host cell cytoplasmic vesicle (cellular component, GO:0044161)
- drrA: located in, ISS

host cell cytoplasmic vesicle membrane (cellular component, GO:0044162)
- ravZ: located in, EXP PMID:31719622; located in, EXP PMID:23112293; located in, EXP PMID:33298241

host cell endosome membrane (cellular component, GO:0044175)
- groEL: located in, IDA (part of epithelial cell of cervix) PMID:9746556

host cell mitochondrial membrane (cellular component, GO:0044191)
- lpg1137: located in, EXP PMID:28504273

host cell perinuclear region of cytoplasm (cellular component, GO:0044220)
- sidD: located in, IDA PMID:21680813

host intracellular membrane-bounded organelle (cellular component, GO:0033648)
- ravZ: is active in, IDA PMID:26343456

plasma membrane (cellular component, GO:0005886)
- copA: located in, IC PMID:24317491
- lpg1991: located in, EXP PMID:25445671
- dotM (Type 4 apparatus protein DotM): located in, EXP PMID:17040490; located in, EXP PMID:22694730
- pcsA: located in, ISS
- dotL (Type 4 coupling protein DotL): located in, EXP PMID:17040490; located in, EXP PMID:22694730
- feoB (Fe(2+) transporter FeoB): located in, ISS
